# cytoplasm protein quality control

Organism: Candida dubliniensis CD36
Source: Gene Ontology annotations
Aspect: biological process
Evidence codes: IEA electronic annotation

The chemical reactions and pathways resulting in the breakdown of misfolded proteins in the cytoplasm, which are either targeted to cytoplasmic proteasomes for degradation or protected by chaperones to shield thermosensitive proteins from degradation until conditions allow disaggregation and refolding.

Genes annotated directly (1):
- YDJ1 (type I HSP40 co-chaperone): acts upstream of or within, IEA

Further genes annotated to more specific terms (3):
CD36_60090, CD36_34910, YUH2

Identifier: GO:0140455
Parent terms: is a protein quality control for misfolded or incompletely synthesized proteins
Child terms with annotated genes: cytoplasm protein quality control by the ubiquitin-proteasome system (3)
